Organism: Homo sapiens
Source: DIANA-TarBase v9

Targets supported by HITS-CLIP (785):
CCDC149, GABRA5, SBF2, ITFG1, PRKAR1B, COG5, ATXN7L1, PPFIA1, FAM171B, C6orf62, WDR26, PRDM2, LRP6, CACUL1, TYMS, SCD5, NCAM1, SPIN4, TMED8, HERC2, EIF5, CFAP97, LAPTM4A, SORL1, PDPK1,
CPSF7, XPNPEP3, CCDC97, KIFAP3, ATXN7, B3GLCT, VPS13C, SLTM, TSFM, KLHL23, PPP3CB, PSD3, CEP85L, OPA1, TSPAN5, GPX7, RIC8B, ODR4, GCLM, RNFT2, CCDC175, SLC30A7, GTF3C6, ARID4A, BCLAF1,
LMNB1, RNPC3, GNPTAB, ATP2B1, ZBTB20, ATP8A1, ARIH2, PCNP, PM20D2, EIF4E, ECT2, MAP4K3, EBAG9, BCL11B, PPP1R21, ARCN1, SLC29A1, PRKCZ, KLHL8, PDCD6IP, FUCA2, CBLN4, YTHDC1, NF1, SMCHD1,
RPS6KA3, UBL3, CUL4B, ZFY, TCF4, GABRA1, STRBP, RARRES1, RBX1, SRRM1, CAP2, TGFBR2, GATAD2B, UBE2B, UGDH, POC1B, TMOD2, PITPNC1, NDUFS1, PAPOLG, EIF3A, DCTN2, LSM11, NHSL3, CLCN5,
NADK2, CAMK1D, IDH3B, SCAF4, KIF1B, EP300, CSRNP2, WSB1, GPRASP2, RELN, ERBIN, AVL9, TPST1, SRSF7, KGD4, MYO1D, IGLON5, UCHL5, ENSG00000285253, SLC35A3, SP4, ZBED6, ASXL1, IL6ST, CNTN5,
FOSL2, PPM1E, SAMD4B, GCC2, DYNC1LI1, PLCL1, GABRG2, STRADA, PDCD4, ATP2B2, CSNK1G1, LAMB1, DOP1A, ATXN7L3B, AKIRIN2, SLC6A1, CSF2RA, PXK, PURA, CBL, POLR1C, DYNLT3, TMEM97, ABLIM1, SPTAN1,
LYRM7, PRDM11, HIPK3, C6orf89, ENSG00000111780, PCDHAC2, PCDHA11, YY1, PBRM1, SLC25A36, BAG4, LIN7C, WDR17, CARF, PHF14, QSER1, AKAP11, TYW1, FAM20B, VPS13B, PTAR1, CNTN3, USP47, NTN4, BRPF1,
TM7SF3, PRR15, KLHL5, RASL11B, CDYL2, DDHD2, PLK2, RUFY2, RICTOR, USP32, KCNMB4, KDM6B, TRA2B, ANP32E, DAAM1, BIRC3, BMPR1B, FLRT2, ANXA6, AMPH, RB1CC1, MET, NPC1, ZC3H6, CREB1,
NDUFB10, TOP3A, CSMD3, PLEKHH1, PGM2L1, USP21, PEBP1, PCDHA4, SYT14, ERMN, LRRK2, SCN8A, ZNF277, LAMA5, TLR10, TEP1, LANCL3, OGA, RAPH1, FIG4, CWC15, ZFHX4, SMIM14, TUBB4A, CAMK2N1,
DUSP10, OSGIN2, ETV1, SOX9, PTPN9, ACACA, PPP4R2, PANK1, PCDHA10, TLE4, TM4SF19-DYNLT2B, RAI1, DNAJC8, CARMIL3, CACNB2, JUN, TCAIM, SLC12A4, PPP3CA, NCBP1, DLG3, SPECC1L, SAP130, PIKFYVE, NACA2,
RARS1, PLPPR1, RASGRF2, PDHA1, MTMR3, PCDHA13, SSX2IP, TBCK, LRCH4, CHIC1, HDHD2, PRKCA, RACGAP1, MAEA, GPR176, SETD3, SMG1, C21orf91, CELSR2, ENSG00000286001, AP3S1, PCDHA5, AMN1, TBCB, ATP1A2,
ESYT1, UGCG, RABIF, NSD3, PPM1A, FAM91A1, BICRA, FSD1, KIF5B, RGS17, TOMM20, ZNF12, PDK4, ANKHD1-EIF4EBP3, USP31, PIGW, ZNF292, UBP1, PA2G4, HSPA4, MMUT, PTTG1IP, MTCL2, NNT, ENSG00000276418,
ANKRD44, SYT4, XYLT1, RYR2, ZBTB1, COG4, FLT1, TRAPPC2L, SEZ6L, DMXL2, KLF10, AFF3, HBP1, PUM1, GSS, NIPA1, ATF7IP, NCBP2, ABCC8, AKAP1, SV2C, ARRDC4, ENSG00000257411, EHMT1, ENSG00000266086,
HHIPL1, RAP1A, PCDHA12, ENSG00000283761, DNAJC7, YLPM1, CSNK1A1, MAP3K1, GRIA2, DNAJA2, HIPK1, C8orf88, SLC12A2, CNKSR2, TMEM87B, ZMPSTE24, C2CD2L, BRAP, TNFRSF21, SAMD9, LDLRAD4, NBEA, KIF5C, ARSB, CAVIN2,
HTD2, HMGB3, ZNF280D, CCAR1, ABCD3, SAMD12, VWF, KIF1A, KDM5A, KDM6A, CNOT6L, NISCH, UACA, PAXBP1, MYT1L, UBR2, SETBP1, ZNF44, SORT1, MSANTD2, PCDHA6, NFIB, LIPG, ADAMTS9, SF3B3,
ARPP21, ARPC1B, DFFA, H6PD, DLC1, ENSG00000125695, TP53INP2, SIPA1L2, AGAP2, FRYL, SPRY3, ANK1, IREB2, HECTD1, PTPRZ1, TIMP2, SPSB1, ENSG00000272741, DCLK1, ERAP1, SLC30A5, STXBP1, UBR7, IPMK, EHBP1,
MACF1, VAT1L, BLTP1, INTU, ATG4C, CASK, MYCBP2, NCKAP1, DOCK7, DNAH17, PPP1CC, SENP6, FANCB, WASL, CARNMT1, EGLN1, SEPTIN7, B3GAT1, TMTC2, MOB1A, SLC5A3, GMCL1, NHS, WSB2, TIAM1,
DYNLT2B, RCHY1, ACLY, STX3, GALNT10, ADAM33, FOXG1, NCOA2, ITSN2, TINAGL1, RUNX1T1, ATP6V1B2, UNC13B, CKB, EIF4E3, NCOA1, ARMC1, PRKDC, GART, XPC, GSPT1, FHL2, BEND6, ADH5, SYNJ1,
MACIR, SCHIP1, DPP8, ARAP2, NIPSNAP3B, SLC30A6, CSNK2A3, USP6NL, NGLY1, DPY19L4, OSBPL1A, DLG1, NHLRC2, MCMBP, RLF, PCDHA2, IMPACT, AFF2, ZC3H13, ZNF275, PCLO, FUBP1, STYX, KBTBD11, THSD7A,
SPAG9, RAD23B, SCD, ATRNL1, MFAP3L, GLMN, FCGBP, ARHGEF3, SLC35F5, PPP1R9A, POU3F4, MYH10, PCDHAC1, ANKHD1, SLITRK3, PCDHA9, MYEF2, PTPRT, NEFL, RBM24, ENSG00000266302, SLITRK4, FAM117B, AP2A1, GJB3,
RAB3C, SLC2A13, TMEM165, DNAJC18, BRINP1, ZBBX, ELAVL1, CCDC71L, KIAA1217, AGRN, HIVEP1, HCN1, KBTBD4, EFNB3, CAMTA1, CSMD1, BCAS1, PARN, CACNB4, ADAM9, LAMB2, TSC1, IQCJ-SCHIP1, ZDHHC8, NRXN1,
CAMSAP2, DYNC2H1, CDC40, OSBP, FBLN1, PCDHA8, CPD, CFAP20, ANKAR, SMARCA4, PRR12, PDSS2, ENSG00000257921, TOMM22, UBTF, KLHL9, PTK7, ENSG00000285839, CADM2, PIK3CB, TAMM41, RTKN, PUM2, CDH13, FRMD4A,
HMBOX1, VANGL2, PPP2R5C, CCSER1, ACVR1C, RAB11FIP1, NAMPT, ZMYM4, KCND2, TRMT5, BHLHE22, HNRNPA2B1, VAPB, PCDHA1, HNRNPDL, DMTF1, PSMD1, EDRF1, KIF11, LARS2, FBXO38, SYBU, MYO6, CD2AP, ZNRF3,
POLR1B, PNMA1, PALS1, FBXO21, ATP6V0E1, PCDHA7, GABRB2, CCNI, CKAP5, RABEPK, KDM5B, ARFGEF1, NPAT, VMA21, PRTFDC1, ZMYND11, TTN, SLITRK1, ZNF804A, RTN3, TUT4, TSHZ1, TMEM263, CLASP1, EFCAB7,
RABGAP1, IPPK, IPO13, PHC2, PRKG2, NTM, FGF9, L2HGDH, WDFY3, ENSG00000272772, TSPYL2, MARS1, ELMOD1, CNP, FMOD, PERP, DCC, PPIP5K2, PLEKHA5, STK39, P2RX7, ERCC6, TRPC1, CAPN7, UBE2H,
STIP1, DLGAP1, EBF1, WASHC5, SLC4A10, PPIG, DPY19L1, CDK12, MTMR4, SST, PPIL4, ZDHHC21, DRP2, PCDH7, ROBO2, ACVR1B, ACSL6, TCF12, KCNC2, KMT2A, PTPRM, MAP2, APBB3, TRIM24, USP9X,
NKIRAS1, ID2, CBX5, AMBRA1, YWHAZ, OPCML, PDCD6, ANK3, DLG2, ARHGEF12, TXNDC12, SCYL2, OSBPL6, NOVA1, SH3KBP1, KCNT2, DAB2IP, VPS13A, NR1D2, IFT172, PRRC2B, HS6ST2, PATL1, HIF1A, PDZD8,
COPA, TUBA4B, DOCK1, ING1, CA8, MN1, AGL, DENND5B, RIC3, MYO9A, SMAD4, ZDHHC5, ARFGEF2, RMND5A, PLCB1, INSM1, GSTM3, KIAA1671, EDEM3, PCDHA3, KCTD16, AFTPH, NEDD9, UBAP1L, PDE1A,
RIMS1, UBE3A, KDM3B, MTRF1L, USP45, NXPE3, CTNNB1, PCF11, TAB3, RPP14, RABEP1, UBR5, BRWD1, EIF3M, MRPS28, CKS2, NAV2, CLCN3, SCN2A, ADCY2, CMTM8, ASXL2, E2F7, GREB1L, MED13L,
SYNE1, PCCB, XIAP, NRDC, SLC38A1, SCAI, EIF4G3, CHGA, CRYZL1, KBTBD12, SNX13, EMP2, TRIM23, USP48, INO80D, MRI1, SLC4A4, NRIP1, NAA15, HLF, CIAO3, GABPA, MORC3, MRPL33, CFL2,
GATC, CSTF3, EIF4ENIF1, TLN2, PCYT2, GATA2, XPO6, PCBP1, MED23, RGMA, MTSS1, TTC21B, UBE4A, MEX3D, DHX9, ENSG00000287856, HMGB2, MARCHF6, ANKRD12, ZRANB2, MRO, TBL1XR1, NSF, ANKRD40, NALF1,
PAQR3, GOLGA8A, RNF115, KIAA0040, RASSF2, TPI1, SOX6, SUCO, EPB41L4B, JAK1

Targets supported by HITS-CLIP, PAR-CLIP (183):
ABHD2, ACVR2B, ADGRL2, ADRB1, ANKS1A, ANP32A, AP1G1, ARHGAP12, ARID4B, ARID5B, ARNT, ASAP2, ATF2, ATL2, ATRX, ATXN1, B4GALT6, BABAM2, BAZ1A, BIRC6, BRD8, BTAF1, CAMTA2, CBLB, CBX3,
CCND2, CD81, CEP55, CLINT1, CLTC, CNOT1, CNST, CS, CSDE1, CSNK2A1, CTCF, CTSA, CXADR, DAG1, DENND1B, DEPDC5, DIDO1, DST, DUSP16, DYNC1H1, DYNLL2, E2F8, ENAH, EPAS1, EPC2,
ERBB4, ETF1, ETNK1, EWSR1, FAR1, FAT4, FBN2, FBXW11, FN1, FNDC3B, FOXP2, FZD3, G3BP1, GABPB1, GALNT7, GANAB, GNG12, GPC4, GRB2, GTF3C4, HS2ST1, INSIG2, IPO7, IRF2BP2, KDM7A,
KIF2A, KMT2D, LARP4, LARP4B, LNPEP, LRP1, LSM14A, LSM3, MAP1B, MAP3K7, MAP7D1, MAPK6, MARCKSL1, MBNL1, MBTD1, MCM4, MEF2A, MINDY3, MITF, MLLT1, MMGT1, MRFAP1, MRTFB, MSMO1, MTDH,
NDFIP1, NDFIP2, NR3C1, NRP1, NSD1, NUDT5, OXSR1, PAFAH1B1, PDGFRA, PEA15, PHF3, PHF6, PICALM, PITPNA, PPHLN1, PPP1R10, PPP1R12A, PPP2R5A, PRR11, PTPRK, RAB10, RAD21, RALGAPB, RBM27, RC3H2,
REV3L, RO60, ROCK2, RORA, RPS6KB1, SENP5, SERINC1, SESN3, SETD5, SFXN1, SHOC2, SKIL, SKP1, SLC25A5, SLC49A4, SLC4A7, SLC71A1, SLF2, SMAD3, SMC1A, SPEG, SPRED1, SRSF1, SSBP2, SSU72,
STIM2, SUDS3, SYNCRIP, TAOK1, TBK1, TENT4B, TET3, THBS1, TIA1, TM2D1, TMED2, TNKS2, TOMM70, TP53INP1, TPM4, TRIM71, TSC22D2, TXLNG, UGGT1, USP34, VKORC1L1, VPS13D, VPS26B, WASF2, ZBTB10,
ZBTB33, ZBTB34, ZDHHC20, ZFHX3, ZMYM2, ZNF106, ZNF207, ZNF367

Targets supported by Luciferase Reporter Assay (1):
CASP9

Targets supported by Luciferase Reporter Assay, PAR-CLIP (2):
- CASP3 (caspase 3)
- MCL1 (MCL1 apoptosis regulator, BCL2 family member)

Targets supported by Luciferase Reporter Assay, Western Blot, qPCR (1):
- FOXO1 (forkhead box O1)

Targets supported by PAR-CLIP (853):
PROSER1, NFAT5, PRKAA1, KPNA6, HIST1H3C, KAT5, SLC35A2, MCFD2, SMCO4, DHX15, SPEN, INTS14, DENND2C, RPRD1A, MYO10, RELL1, FASN, ADAM17, ATP1B1, ETV6, NDUFS2, WDR35, TNFRSF12A, ENTPD6, TMEM132A,
SRP19, PDE3A, TTPAL, ADGRA3, DLGAP4, PSG1, GAREM1, GSTCD, MARCHF7, SLC26A2, ARRDC3, TMED10, DOT1L, URI1, ZNF623, CTSZ, AKIRIN1, ATP5F1B, SNX6, SNX16, DPF2, ARL6IP6, ISL1, TMTC3, DUSP5,
MTCH2, HSP90B1, GGA3, RNMT, GPRC5C, LYRM4, SMC3, DDX24, CHORDC1, WDR45B, RGMB, RC3H1, ZC3HAV1, OAZ2, JPT1, SEMA7A, RBM25, GLS, BCAT1, ZCCHC14, FUT8, ELF1, ASH1L, PRPS1L1, EIF2S2,
UBE2T, DAZAP2, AFAP1, THAP5, C5orf24, UCK2, AGPAT5, LDLR, PMP22, NIPAL1, ADAM10, P4HB, MGA, CDC25B, FAT2, ACO1, SEC23A, HSF2, EEF2, MFN2, TLN1, EIF4G2, RPS18, ARMC10, DSCC1,
G2E3, EIF3B, MXD3, CTR9, TCEA1, S100A11, PHLPP2, ZNF460, ASPM, ZFAND5, CDR2, USP46, DEPDC1, RAC1, FBXO11, UQCRC1, PDHX, PLEKHA8, ASB6, PSME4, LONRF1, ZBTB37, RBM22, ZDHHC23, SFPQ,
RFC5, MEF2D, VCL, LRRC58, ECHS1, HNRNPA1, ABHD17B, ELAVL2, ANKFY1, STAU1, LOC128125822, MSI2, MYH2, SRRT, CPSF6, ZNF81, GPAM, RTN4, POC1B-GALNT4, NECAP1, NCOA5, UBA1, RAP2B, XPO5, IGF2R,
NMI, SS18, ZC3H14, CD59, TCF3, SLC39A10, RPL8, ACTN1, TMED5, TULP4, TEAD1, RHEBL1, SNX24, RUNX1, POFUT1, GABARAPL1, ZFP36, VANGL1, SCLY, DYNC2LI1, NOL9, GRIN2D, FBXO32, UNC13A, ZBTB7A,
HELZ2, CDKN1A, APP, CPSF4, ZNF35, CLTA, ABHD4, OXR1, EIF4G1, ALG9, TRIM25, ADNP, SMAD2, BACH2, TMEM161A, SULF2, KHSRP, MICALL1, NCF2, OSBPL10, MFAP1, WDCP, INF2, CIZ1, NUFIP2,
ABL1, PTGFRN, FHIP2A, MAK16, CCND3, IMPDH1, GNB1, PDE12, CPEB3, CCND1, ZNF608, KDM2B, RPL26, EBNA1BP2, LRIF1, PIGM, NUP54, TMEM214, MED13, RAP2A, MASTL, PBX3, TGIF1, GPRC5A, ZW10,
CDCP1, EVI5, PPP3R1, RNF141, CLUH, VPS45, ZNF407, KIF26A, MMS22L, MMADHC, NCOA6, RBM38, BTG2, GFUS, HIPK2, NPC2, UBL4A, ABCF2, AZIN1, HUWE1, EMG1, DNASE2, AKAP10, PARD6B, CLDND1,
PPARGC1A, NPEPPS, RPL18, SCAF11, CCT6A, CXXC5, TNRC6A, SLC16A1, METTL4, ZFX, ANKLE2, PPIL2, SBNO1, RSBN1L, SLC6A9, TSPYL1, SETD1B, TNRC18, PIP5K1C, KMT2C, PAK2, DCBLD2, PTPRA, ILF3, CNIH4,
SHCBP1, TENT2, PTPN14, RAP2C, ATP9A, SMIM10L1, CUL4A, MLEC, EIF2S1, FARSB, YOD1, NMB, TBPL1, AGO3, AGO2, NSD2, COA7, CLIP1, SPCS3, ZYX, E2F4, GPATCH8, FBXL5, PRRT1, SAR1A,
RNPS1, RAB5IF, CHD1, FSCN1, ATXN7L3, RUFY3, BTNL9, PRRC2A, TRIM8, C2orf69, FADS3, FEM1B, FLNA, PDIA3, BDNF, PNISR, HP1BP3, SMG5, SENP1, NET1, VDAC3, NACA, PEX26, JPH1, PSMD5,
EIF4A3, COPS5, FAM162A, H3-5, HSD17B10, RBPJ, SPIN1, ZWILCH, LIFR, GOLGA1, DERL2, CXCL5, NCAPD2, TSPAN12, TRIM44, RND3, GTF2F1, SPTLC2, LRPPRC, PPP1CB, TPR, CUL1, DNMT1, CNOT9, WNK1,
PARVA, PALM2AKAP2, ZFP36L2, SCYL1, ABHD10, CEBPG, PPP4R3A, WDR1, ZNF24, DDHD1, CCNJ, CCNG1, VPS52, HSPE1-MOB4, CCNK, NUCLEOLIN, KANSL1, FYTTD1, GPNMB, ZBTB5, TUBB4B, DNAJC25, PITX2, ATP5PB, ZNF281,
EPHA5, FJX1, SCAF8, OGT, LGALS8, YTHDF3, SAMM50, LRRC1, UBA5, TENT4A, FOXF1, TXNRD1, GDF15, AGO4, VPS33A, CMTM6, FRZB, ZNRF2, TGIF2, TOP1, WTAP, PNPLA8, NABP1, ZBTB41, PISD,
CAAP1, IPCEF1, SMIM13, BIVM-ERCC5, RAB7A, MSL1, ZBTB38, ZNF714, WWTR1, ELK4, DCAF12, CCPG1, IMP3, MLXIP, PRCP, SNRPB, SETD2, PSAP, RNF31, CMIP, HNRNPH2, RFX7, HERPUD1, BRD2, SECISBP2L,
CA5B, H2AZ2, ALG13, BET1, PAFAH1B2, ZSCAN30, ZHX1, DNM2, PKN2, KLHL11, ZBTB18, MAP4K5, ZNF644, CSNK2A2, INO80E, CREBRF, CNEP1R1, SRCAP, PCOLCE2, SGPL1, IFIT2, INTS3, PAX9, LASP1, UBE2Q1,
ZNF618, CDC16, C5orf22, IMPDH2, ZNF283, MT-CO1, TNPO2, KBTBD2, BET1L, SLC39A14, SFMBT1, RDH10, RBM39, KLHL33, DHX32, KLHL42, NT5C2, MYC, PFKM, UBE2E2, RBM12, PFN2, EEF1A1, MDM2, ENO1,
KLHL21, KLHL12, SERBP1, EIF2AK2, LZTS2, ITGA2, URGCP-MRPS24, ZMAT3, YARS1, ATP2A2, OLFM1, CHSY1, SH3GL2, AK4, MYCBP, TMEM9B, LRRC42, NFE2L2, ZBTB43, CAPZA2, IFT46, ELF2, NIF3L1, NOL11, TOR1AIP2,
CCT8, NEDD8, GAB1, PRKAA2, ADIPOR2, PTPRJ, COX7C, XPOT, YKT6, MYOF, STK25, EIF4A2, CBLL1, LNX2, ACYP1, CHPF, CAMLG, SLC25A33, DAZAP1, PRPSAP1, ABRAXAS1, AFDN, PYGO1, ZNF143, LUC7L2,
MIS12, NCAM2, ARHGDIB, CERS2, TRMT10A, CUX1, RNF10, TBL2, ERBB3, SHPRH, RASA2, CENPT, TGFBRAP1, CCNF, LUZP1, ABHD17C, SRF, PALM2, SF1, UBE2A, PARP14, TMEM117, ZNF121, KLHL13, ZBTB44,
ZIC5, AP3M1, TRAF4, BOC, PDIA6, TXN2, TICRR, RESF1, ZNF253, RHEB, NAP1L1, EXOSC1, PARP6, TMEM33, CBX1, ATXN1L, VPS26C, RHOB, RPAP3, SNRNP25, ATP13A3, BCL11A, PKP4, ZNF681, MAD2L1BP,
DDX46, ANXA2, KCNK5, NUDT16, NACC2, HDAC7, RAB24, ARAP1, PUM3, HNRNPLL, FADS2, PRDX4, KDM4B, DICER1, ISM2, HNRNPA0, SNTB1, TMEM41B, ZNF706, CLU, KLHL28, TBC1D23, SNTB2, AREL1, ZNF582,
ATP1A1, ZIC2, PIM1, HMGCR, ITGB8, CHN1, PRKAR1A, SLC30A1, MIER3, CREBZF, MAN1A1, KIFBP, LIN54, LIPA, ABL2, IQSEC1, SKI, POU2F1, LCOR, SP3, RPS23, NUP43, FOXL2NB, PREP, USP15,
ZNF428, PKIA, CHM, TOMM7, PLEKHA1, MACROH2A1, PRKCD, DDX21, TMBIM1, VARS1, VCP, TUBA1B, SOS2, UBE2G1, NETO2, NFYB, ATP6V1A, ACTL6A, ZNF431, SPTBN1, BZW1, HOXC6, GPS1, MDC1, YTHDF1,
PRPF3, UBQLN1, PURB, PRRC2C, NARS1, TIPARP, FXR2, CCT3, DUT, SHISA5, RAB27A, SOD1, MAP2K2, TASOR2, TRPS1, AGGF1, CCNT1, APPBP2, RNF40, MBNL2, TNPO1, CPEB2, UBE2J1, STAM2, PANK3,
C17orf75, NR2F2, UBE2E1, MIGA1, MOSMO, KIDINS220, DTYMK, LRRC59, ATP6V1E1, BAZ2A, KPNA5, PALLD, OGFRL1, MGST3, TSN, AKAP12, CPNE1, PXN, REEP3, QKI, MT-ND5, FMNL3, GALNT2, UBE2W, MTX3,
ALG11, LIF, NRBP1, RAB3GAP1, JPT2, SMG7, SNRNP70, CGGBP1, HAPSTR1, RTTN, MALT1, CCN1, GALNT1, ADGRL1, ZFP90, PTPN2, BMI1, SGMS1, AP1S3, EDEM2, NOTCH2, BCOR, EXOSC3, HGS, KCTD3,
MTMR6, CYP19A1, BBC3, USF3, VAMP3, HIST1H3B, MAP3K11, CRABP2, GOLGB1, ERH, ERLIN1, DDX39B, RBPMS, WEE1, CILK1, PLAGL1, HNRNPD, SACK1G, TJAP1, SATB1, EIF3I, ELL2, UBE2D1, ITGB4, BCL9L,
RAPGEF2, PRELID3B, PDE7A, SUZ12, TLK1, ACBD6, SLC3A1, TIAL1, JKAMP, CDK6, AMOTL2, YAF2, JMJD1C, HSDL2, CDS1, ANKRD11, FGD6, AP1S1, TAF9B, FAM199X, TBX1, RRM2B, FXR1, CALM1, DDX17,
RPS19, BRMS1L, KARS1, ODC1, IGF2BP1, ABCA1, MAZ, BBX, MAP3K9, ZC3H12C, UBE2N, TES, RREB1, TOB1, STK38, IVNS1ABP, SOCS4, PXDN, PRR14L, FOXK2, SPOPL, SUB1, CSNK1D, SIPA1L3, TMED7,
FST, ZMYM6, ZNF451, KIAA1549, USP3, ABITRAM, AMMECR1L, SLC6A6, ITGAV, SLC41A1, IQGAP3, RAB11A, PPARGC1B, SLC18B1, SRP14, POLR2H, ZMYM5, NUP153, COMMD2, KLHL15, XPO1, ACBD3, DDX20, STOM, CDK1,
PTMA, MTRFR, ARID1A, GPSM2, ACER3, SAV1, BLOC1S2, TUBA1C, PPP4C, TOMM6, TDG, DNAJB6, SIAH1, ITGAE, ZNF148, EFEMP1, RNF139, FAM217B, PLOD2, PCNA, CHCHD10, ARPP19, SLC16A6, ITPRID2, PRDX1,
DNAJA1, ATG4D, IRF3

Targets supported by PAR-CLIP, qCLASH (1):
TXNDC15

Targets supported by qCLASH (4):
TMF1, KCMF1, ALDH4A1, GFPT1

microRNA: hsa-miR-582-5p
